miR-423-3p (seed GCUCGGU)
Homo sapiens, TargetScanHuman 8.0

Members: hsa-miR-423-3p AGCUCGGUCUGAGGCCCCUCAGU

Method: default predictions from seed matches in 3' UTRs; a lower score predicts stronger repression

Cumulative weighted context++ score -0.4 or lower (8):
BCORL1, CINP, FAM222B, GBX2, KCTD2, LGALSL, PABPC1, RAP2C

Score from -0.4 to -0.2 (6):
- AC007375.1
- VLDLR (very low density lipoprotein receptor)
- MYO9A (myosin IXA)
- MIGA2 (mitoguardin 2)
- ARFGAP1 (ARF GTPase activating protein 1)
- WTIP (WT1 interacting protein)

Score weaker than -0.2, or not scored (3):
- WDR91 (WD repeat domain 91)
- RNF19B (ring finger protein 19B)
- ZBTB7A (zinc finger and BTB domain containing 7A)
